# congenital hypothyroidism

Organism: Homo sapiens
Source: Harmonizome dataset HPO Gene-Disease Associations
Set type: phenotype
Association: gene-phenotype associations by mapping disease genes to disease phenotypes
Measurement: association by data aggregation

A hypothyroidism that is present at birth. (Human Disease Ontology, DOID_0050328)

Genes (7):
DUOX2 GLIS3 KMT2D NKX2-1 PDE4D THRA TSHB

Link: http://compbio.charite.de/hpoweb/showterm?id=HP:0000851
